Organism: Homo sapiens
Source: DSigDB
Evidence: ChEMBL activity

Targets (2):
- GFER (growth factor, augmenter of liver regeneration): AC50 1373.0 nM
- KDM4A (lysine demethylase 4A): Potency 35481.3 nM

Compound: FENOLDOPAM MESYLATE
